Organism: Homo sapiens
Source: ChEA3, ARCHS4 co-expression library
Content: the 300 genes whose expression follows the factor's most closely across public RNA-seq samples

Co-expressed genes (300):
ADRM1, SNRPB, PPP4C, EIF6, PRELID1, AURKAIP1, MRPL12, CHCHD2, TALDO1, AP2S1, CLIC1, MYDGF, LMAN2, PPP1CA, PSMD8, PSMA7, GADD45GIP1, COPE, CFL1, NUDC, EMC6, POP7, MRPL28, STOML2, YIF1A,
CYC1, S100A11, GET3, SSNA1, EIF4EBP1, LSM4, OAZ1, PSMB7, BID, MSRB1, PFN1, CDC42EP2, WDR18, RUVBL2, RBM42, DTYMK, PHB1, POLR2E, RPL8, UQCRC1, MRPS26, MRPL11, POLD2, MLF2, SEC13,
HSD17B10, SF3B4, TPD52L2, MRPS24, MRPS34, BANF1, GSTO1, CCDC124, LYPLA2, FARSA, ATP6V0B, COX5A, TIMM13, TSEN34, PSMB1, ITPA, C1QBP, BRMS1, TMEM147, GPX4, GNG5, ALG3, MRPL37, TUFM, ARF1,
RALY, MEA1, PDLIM7, TMED9, MRPL21, AGTRAP, SRSF9, FKBP1A, COMMD5, SHISA5, NHP2, NANS, MRPS2, DRAP1, HM13, HSPBP1, CDC34, MRPL38, SF3B5, PSMB3, NDUFAB1, TIMM17B, NDUFB11, RPS5, SHKBP1,
RPS19BP1, SNRPC, AAMP, PLIN3, PFDN2, IMPDH1, STX10, JAGN1, PSMD4, BCL2L12, NME2, EIF5A, POLR2J, PPP1R14B, ACTB, MRPL17, CCDC86, EIF3G, PRDX4, MRPL41, SRM, CLTA, PLP2, EDF1, RPS15,
ATP6V1F, SCO2, MBOAT7, ZNF511, PQBP1, IFRD2, NDUFAF3, LAGE3, NDUFB10, TOMM6, BCKDK, EBNA1BP2, PSMC3, NOL7, ZYX, LSM7, HCCS, S100A10, MTX1, MDH2, ARHGEF12, MRPL51, CDK2AP2, CPNE1, LAMTOR1,
ARL6IP4, CYBA, RHOC, MRPL23, TWF2, DDT, AQP9, PDCD5, NSFL1C, POLR2L, MRPL2, THOC6, NAA10, THOC3, VASP, PSMD2, TK1, RNF181, NUBP2, GFUS, RER1, AHCY, SSR2, ARPC1A, TRMT112,
MIF, DNPH1, FRAT2, ROMO1, ATP5MC1, SIVA1, TAGLN2, ANAPC11, NADK, PRDX1, MRPS15, EIF3I, EXOSC4, DCTPP1, POLE4, MZT2B, BCAP31, TUBG1, HINT2, RNF126, CDCA4, RRP9, NOB1, NINJ1, TOMM34,
COPS6, NTMT1, MANBAL, RHOG, RAB24, RPS2, RPL29, NSUN5, SPI1, XAGE1A, PGLS, CCT3, RPL18, MRPL24, GRWD1, NME1, PILRA, CHMP1A, SECISBP2L, CFP, GAPDH, SCAND1, TMED1, PPIA, CSNK2B,
FTL, RANBP1, ZDHHC12, NPM3, DYNLL1, HMGA1, CEACAM3, RNF5, MRPL15, APRT, CORO1B, SNRPA, RAB34, MRPL49, CNPY3, NT5C, MRPL52, TUSC2, FADD, MRGBP, TACC3, LSM10, ECHS1, NOP16, CCT7,
TOMM22, RAB1B, UBE2S, SLC25A6, UBE2J2, JTB, HDHD5, SDHB, NDUFA8, CDC20, NDUFA11, PIH1D1, HCK, MACF1, PSMB6, CLPP, SNU13, ECH1, SLC52A2, SMARCB1, SCAMP3, RITA1, ZNF622, PRMT5, CCT4,
DDOST, LILRB3, MIIP, MRPL4, TMX2, UBE2I, TOMM5, CTU2, TSSC4, SUPT4H1, RCE1, EFHD2, XAGE1B, TSPO, TIMM10, TNFRSF10C, ZDHHC18, GCHFR, RFXANK, PUF60, SIGLEC5, PRPF31, MRPL58, ARMC6, NCF4

Transcription factor: DNTTIP1 (deoxynucleotidyltransferase terminal interacting protein 1)
